# UDP-glucose transmembrane transport

Organism: Gallus gallus
Source: Gene Ontology annotations
Aspect: biological process
Evidence codes: IBA biological aspect of ancestor; IEA electronic annotation

The process in which UDP-glucose is transported across a membrane.

Genes annotated directly (3):
- SLC35B1 (solute carrier family 35 member B1): involved in, IEA
- SLC35C2 (solute carrier family 35 member C2): involved in, IBA
- SLC35D3 (solute carrier family 35 member D3): involved in, IEA

Identifier: GO:0015786
Parent terms: is a pyrimidine nucleotide-sugar transmembrane transport
